Organism: Homo sapiens
Source: Enrichr library GO Biological Process 2026
Set type: genes annotated to a Gene Ontology biological process
Resource: http://www.geneontology.org/

Genes (276):
ADAM15, ADORA2A, ADRA1A, AHCYL1, AHR, AIFM1, AIFM2, AKAP1, AKT1, ALOX15B, APAF1, ARHGEF6, ATCAY, ATN1, ATP2A1, BAD, BAG6, BAK1, BAX, BBC3, BCL2, BCL2L1, BCL2L10, BCL2L11, BCL2L13,
BCL2L14, BCLAF1, BID, BIK, BMF, BMPR2, BNIP1, BNIP2, BNIP3, BNIPL, BOK, BRAT1, C19orf12, CAPN3, CASP1, CASP10, CASP12, CASP2, CASP3, CASP4, CASP5, CASP6, CASP7, CASP8, CASP9,
CD14, CD2, CDK11A, CDK11B, CDK5, CFLAR, CGB3, CGB7, CHI3L1, CIB1, CIDEA, CIDEB, CIDEC, COL4A3, CSRNP1, CXCR4, CYFIP2, DAB2IP, DAP, DAPK1, DAPK2, DAPK3, DCC, DDIT4, DDX41,
DFFA, DIABLO, DMPK, DOCK1, DPF1, DPF2, DUX4, EFNA5, EI24, ELMO1, EMP1, EMP2, EMP3, EP300, ERBB3, ERCC2, ERCC3, ESPL1, FADD, FAM162A, FAP, FAS, FASLG, FASTKD2, FEM1B,
FOXO1, FXR1, GADD45A, GAPDH, GAS2, GDF6, GLRX2, GML, GULP1, GZMA, GZMB, GZMH, GZMM, HIP1, HIPK1, HK2, HSPD1, IAPP, IER3, IFI27, IFI27L1, IFI27L2, IFI6, IFIT2, IFNA2,
IFNG, IFT57, IKBKG, IL10, IL13, IL13RA2, IL17A, IL1A, IL1B, IL20RA, IL20RB, IL22RA1, IL24, IL2RA, IRF1, IRF3, ITGB2, JADE1, JAK2, KREMEN1, LALBA, LGALS1, LIG4, LMTK1, LONRF2,
LTA, LTBR, MAGEH1, MAGI3, MAL, MAP3K10, MAP3K5, MAP3K7, MAPK1, MCM2, MDM2, MELK, MRPS30, MTOR, MX1, MYC, MYD88, NAE1, NCKAP1, NGF, NGFR, NLRP1, NLRP3, NME3, NOD1,
NOTCH2, NOX5, NSG1, NUDT2, OGT, PAEP, PAK4, PAK5, PAK6, PARP1, PAWR, PAX3, PBLD, PDCD1, PDCD2L, PDCD4, PHLDA2, PIDD1, PIK3CA, PLAGL1, PLK3, PLSCR1, PLSCR3, PMAIP1, PML,
PMP22, PPARD, PPIA, PPP1R15A, PRF1, PRKCD, PRKCE, PRUNE2, PSMA1, PSMA2, PSMA3, PSMA4, PSMA5, PSMA6, PSMA7, PSMB1, PSMB2, PSMB3, PSMB4, PSMB5, PSMB6, PSMB7, PSME3, PTK2B, PYCARD,
RAF1, RELT, RFK, RHOB, RIPK1, RIPK2, RNF152, RRAGC, RTN4, SCN2A, SEMA6A, SEPTIN4, SFRP5, SIAH1, SMNDC1, STK11, STK3, STK4, TAOK2, TBX1, TCHP, TGFB1, TGFBR2, TIA1, TIAL1,
TMEM219, TNFAIP1, TNFRSF10A, TNFRSF10B, TNFRSF19, TNFRSF21, TNFRSF25, TNFRSF9, TNFSF10, TNFSF12, TNFSF14, TP53AIP1, TP53I3, TP63, TRADD, TRAF3, TRAF7, TRAIP, TRPC5, TSC2, VDAC1, YARS1, ZBTB16, ZNF212, ZNF385A,
ZNF443

Gene list: Apoptotic Process (GO:0006915)
